Gene list: Spleen (part 3 of 5)
Species: Homo sapiens
Database: Enrichr library Jensen TISSUES
Set type: genes or proteins expressed in a tissue or cell type
Resource: http://tissues.jensenlab.org/

Genes, continued:
INPP5F, INPP5J, INPP5K, INPPL1, INSIG1, INSIG2, INSM2, INSR, INSRR, INSYN2B, INTS1, INTS10, INTS11, INTS12, INTS13, INTS14, INTS15, INTS2, INTS3, INTS4, INTS5, INTS6, INTS6L, INTS7, INTS8,
INTS9, INTU, INVS, IP6K1, IP6K2, IPCEF1, IPMK, IPO11, IPO13, IPO4, IPO5, IPO7, IPO8, IPO9, IPPK, IQCB1, IQCC, IQCE, IQCH, IQCJ, IQCK, IQCN, IQGAP1, IQGAP2, IQGAP3,
IQSEC1, IQSEC2, IQUB, IRAG1, IRAG2, IRAK1, IRAK1BP1, IRAK2, IRAK3, IRAK4, IREB2, IRF1, IRF2, IRF2BP1, IRF2BP2, IRF2BPL, IRF3, IRF4, IRF5, IRF6, IRF7, IRF8, IRF9, IRGQ, IRS1,
IRS2, IRS4, IRX1, IRX6, ISCA1, ISCA2, ISCU, ISG15, ISG20, ISG20L2, ISLR, ISM1, ISOC1, ISOC2, IST1, ISY1, ISYNA1, ITCH, ITFG1, ITFG2, ITGA1, ITGA11, ITGA2, ITGA2B, ITGA3,
ITGA4, ITGA5, ITGA6, ITGA7, ITGA8, ITGA9, ITGAD, ITGAE, ITGAL, ITGAM, ITGAV, ITGAX, ITGB1, ITGB1BP1, ITGB2, ITGB3, ITGB3BP, ITGB4, ITGB5, ITGB7, ITGB8, ITGBL1, ITIH1, ITIH2, ITIH3,
ITIH5, ITK, ITLN1, ITLN2, ITM2A, ITM2B, ITM2C, ITPA, ITPK1, ITPKB, ITPKC, ITPR1, ITPR2, ITPR3, ITPRID2, ITPRIP, ITPRIPL1, ITPRIPL2, ITSN1, ITSN2, IVD, IVNS1ABP, IWS1, IZUMO2, IZUMO3,
IZUMO4, JADE1, JADE2, JADE3, JAG1, JAG2, JAGN1, JAK1, JAK2, JAK3, JAKMIP1, JAM2, JAM3, JAML, JARID2, JAZF1, JCAD, JCHAIN, JDP2, JHY, JKAMP, JMJD1C, JMJD4, JMJD6, JMJD8,
JMY, JOSD1, JOSD2, JPH1, JPH3, JPH4, JPT1, JPT2, JRKL, JSRP1, JTB, JUN, JUNB, JUND, JUP, KALRN, KANK1, KANK2, KANK3, KANK4, KANSL1, KANSL1L, KANSL2, KANSL3, KARS1,
KASH5, KAT14, KAT2A, KAT2B, KAT5, KAT6A, KAT6B, KAT7, KAT8, KATNA1, KATNAL1, KATNAL2, KATNB1, KATNBL1, KATNIP, KAZALD1, KAZN, KBTBD11, KBTBD2, KBTBD3, KBTBD4, KBTBD6, KBTBD7, KBTBD8, KCMF1,
KCNA1, KCNA10, KCNA3, KCNA4, KCNA6, KCNAB1, KCNAB2, KCNAB3, KCNB2, KCNC2, KCNC3, KCNC4, KCND1, KCND2, KCND3, KCNE1, KCNE3, KCNE4, KCNE5, KCNF1, KCNG1, KCNH1, KCNH2, KCNH3, KCNH6,
KCNH7, KCNH8, KCNIP1, KCNIP2, KCNIP3, KCNJ10, KCNJ11, KCNJ12, KCNJ13, KCNJ15, KCNJ16, KCNJ2, KCNJ5, KCNJ6, KCNJ8, KCNK1, KCNK15, KCNK5, KCNK6, KCNMA1, KCNMB1, KCNMB2, KCNMB3, KCNN2, KCNN3,
KCNN4, KCNQ1, KCNQ3, KCNQ4, KCNQ5, KCNRG, KCNS3, KCNT1, KCTD1, KCTD10, KCTD11, KCTD12, KCTD13, KCTD15, KCTD16, KCTD17, KCTD18, KCTD2, KCTD20, KCTD21, KCTD3, KCTD5, KCTD6, KCTD7, KCTD9,
KDELR1, KDELR2, KDELR3, KDF1, KDM1A, KDM1B, KDM2A, KDM2B, KDM3A, KDM3B, KDM4A, KDM4B, KDM4C, KDM4E, KDM5A, KDM5B, KDM5C, KDM5D, KDM6A, KDM6B, KDM7A, KDM8, KDR, KDSR, KEAP1,
KEL, KERA, KGD4, KHDC3L, KHDC4, KHDRBS1, KHDRBS2, KHDRBS3, KHK, KHNYN, KHSRP, KIAA0232, KIAA0319, KIAA0319L, KIAA0513, KIAA0586, KIAA0753, KIAA0825, KIAA0930, KIAA1143, KIAA1191, KIAA1217, KIAA1328, KIAA1549, KIAA1549L,
KIAA1586, KIAA1614, KIAA1671, KIAA1755, KIAA1958, KIAA2013, KICS2, KIDINS220, KIF11, KIF12, KIF13A, KIF13B, KIF14, KIF15, KIF16B, KIF17, KIF18A, KIF18B, KIF19, KIF1A, KIF1B, KIF1C, KIF20A, KIF20B, KIF21A,
KIF21B, KIF22, KIF23, KIF25, KIF26A, KIF26B, KIF27, KIF2A, KIF2B, KIF2C, KIF3A, KIF3B, KIF3C, KIF4A, KIF4B, KIF5A, KIF5B, KIF5C, KIF6, KIF7, KIF9, KIFAP3, KIFBP, KIFC1, KIFC2,
KIFC3, KIN, KIR2DL3, KIR2DL4, KIR3DL2, KIR3DX1, KIRREL1, KIRREL3, KIT, KITLG, KL, KLB, KLC1, KLC2, KLC3, KLC4, KLF10, KLF11, KLF12, KLF13, KLF15, KLF16, KLF17, KLF2, KLF3,
KLF4, KLF5, KLF6, KLF7, KLF8, KLF9, KLHDC1, KLHDC10, KLHDC2, KLHDC3, KLHDC4, KLHDC7B, KLHDC8A, KLHDC8B, KLHDC9, KLHL11, KLHL12, KLHL13, KLHL14, KLHL15, KLHL17, KLHL18, KLHL2, KLHL20, KLHL21,
KLHL23, KLHL24, KLHL25, KLHL26, KLHL27, KLHL28, KLHL29, KLHL3, KLHL33, KLHL34, KLHL36, KLHL38, KLHL4, KLHL40, KLHL42, KLHL5, KLHL6, KLHL7, KLHL8, KLHL9, KLK1, KLK13, KLK5, KLK6, KLK7,
KLKB1, KLLN, KLRB1, KLRC1, KLRC2, KLRC3, KLRC4, KLRD1, KLRF1, KLRG1, KLRG2, KLRK1, KM-PA-2, KMO, KMT2A, KMT2C, KMT2D, KMT2E, KMT5A, KMT5B, KMT5C, KNG1, KNL1, KNOP1, KNSTRN,
KNTC1, KPNA1, KPNA2, KPNA3, KPNA4, KPNA5, KPNA6, KPNB1, KPTN, KRABD1, KRABD2, KRABD3, KRABD4, KRABD5, KRAS, KRCC1, KREMEN1, KREMEN2, KRI1, KRIT1, KRR1, KRT10, KRT10-AS1, KRT18, KRT222,
KRT23, KRT32, KRT35, KRT36, KRT37, KRT38, KRT40, KRT76, KRT8, KRT80, KRT86, KRT9, KRTAP21-3, KRTAP22-2, KRTAP23-1, KRTAP24-1, KRTAP27-1, KRTAP4-7, KRTAP8-1, KRTCAP2, KRTCAP3, KSR1, KTI12, KTN1, KXD1,
KY, KYAT1, KYAT3, KYNU, L1CAM, L1TD1, L2HGDH, L3HYPDH, L3MBTL1, L3MBTL2, L3MBTL3, L3MBTL4, LACC1, LACTB, LACTB2, LAD1, LAG3, LAGE3, LAIR1, LAIR2, LAMA1, LAMA2, LAMA3, LAMA5, LAMB1,
LAMB2, LAMB4, LAMC1, LAMC2, LAMC3, LAMP1, LAMP2, LAMP3, LAMTOR1, LAMTOR2, LAMTOR3, LAMTOR4, LAMTOR5, LANCL1, LANCL2, LAP3, LAPTM4A, LAPTM4B, LAPTM5, LARGE1, LARGE2, LARP1, LARP1B, LARP4, LARP4B,
LARP6, LARP7, LARS1, LARS2, LAS1L, LASP1, LAT, LAT2, LATS1, LATS2, LAX1, LAYN, LBH, LBP, LBR, LBX1, LCA5, LCAT, LCK, LCLAT1, LCMT1, LCMT2, LCN10, LCN12, LCN2,
LCNL1, LCOR, LCORL, LCP1, LCP2, LCT, LDAF1, LDAH, LDB1, LDB2, LDHA, LDHAL6A, LDHAL6B, LDHB, LDHD, LDLR, LDLRAD2, LDLRAD3, LDLRAD4, LDLRAP1, LDOC1, LEAP2, LEF1, LEFTY1, LEFTY2,
LEMD2, LEMD3, LENEP, LENG1, LENG8, LENG9, LEO1, LEP, LEPR, LEPROT, LEPROTL1, LETM1, LETM2, LETMD1, LFNG, LGALS1, LGALS12, LGALS2, LGALS3, LGALS3BP, LGALS4, LGALS8, LGALS9, LGALS9B, LGALS9C,
LGALSL, LGI1, LGI3, LGI4, LGMN, LGR4, LGR6, LGSN, LHFPL2, LHFPL6, LHPP, LHX1, LHX5, LHX6, LIAS, LIAT1, LIF, LIFR, LIG1, LIG3, LIG4, LILRA1, LILRA2, LILRA3, LILRA4,
LILRA5, LILRA6, LILRB1, LILRB2, LILRB3, LILRB4, LILRB5, LIMA1, LIMCH1, LIMD1, LIMD2, LIME1, LIMK1, LIMK2, LIMS1, LIMS2, LIN28A, LIN52, LIN54, LIN7A, LIN7B, LIN7C, LIN9, LINC01545, LINC01547,
LINC01548, LINC01549, LINC01555, LINC01556, LINC01560, LINC01588, LINC01590, LINC01600, LINC01620, LINC02691, LINC02693, LINC02694, LINC02871, LINC02902, LINC02907, LINC03122, LINGO1, LINGO2, LINGO3, LINGO4, LINS1, LIPA, LIPC, LIPE, LIPG,
LIPK, LIPN, LIPT1, LIPT2, LITAF, LIX1L, LKAAEAR1, LL0XNC01-19D8, LLGL1, LLGL2, LLPH, LMAN1, LMAN1L, LMAN2, LMAN2L, LMBR1, LMBR1L, LMBRD1, LMBRD2, LMCD1, LMF1, LMF2, LMLN, LMNA, LMNB1,
LMNB2, LMNTD1, LMNTD2, LMO2, LMO4, LMO7, LMO7DN, LMOD1, LMOD3, LMTK1, LMTK2, LMX1A, LNP1, LNPEP, LNPK, LNX1, LNX2, LOC100128264, LOC100131514, LOC100132247, LOC100288332, LOC100288336, LOC100288966, LOC100506127, LOC100506302,
LOC100652824, LOC100653515, LOC100996378, LOC100996485, LOC100996643, LOC101059935, LOC101060360, LOC101060440, LOC101060698, LOC151174, LOC388813, LOC400891, LOC728741, LOC728763, LOC729974, LOH12CR2, LONP1, LONP2, LONRF1, LONRF2, LONRF3, LOX, LOXL1, LOXL2, LOXL3,
LOXL4, LPAR1, LPAR2, LPAR3, LPAR5, LPAR6, LPCAT1, LPCAT2, LPCAT4, LPGAT1, LPIN1, LPIN2, LPIN3, LPL, LPP, LPXN, LRATD2, LRBA, LRCH1, LRCH2, LRCH3, LRCH4, LRFN1, LRFN3, LRFN4,
LRFN5, LRG1, LRGUK, LRIF1, LRIG1, LRIG2, LRIG3, LRIT3, LRMDA, LRP1, LRP10, LRP11, LRP12, LRP2, LRP2BP, LRP3, LRP4, LRP5, LRP5L, LRP6, LRP8, LRPAP1, LRPPRC, LRR1, LRRC1,
LRRC14, LRRC15, LRRC17, LRRC18, LRRC2, LRRC20, LRRC23, LRRC25, LRRC27, LRRC28, LRRC3, LRRC32, LRRC34, LRRC37A, LRRC37A2, LRRC37A3, LRRC37B, LRRC39, LRRC3B, LRRC4, LRRC40, LRRC41, LRRC42, LRRC43, LRRC45,
LRRC47, LRRC49, LRRC52, LRRC55, LRRC57, LRRC58, LRRC59, LRRC61, LRRC63, LRRC66, LRRC69, LRRC7, LRRC70, LRRC71, LRRC72, LRRC73, LRRC74A, LRRC75A, LRRC75B, LRRC8A, LRRC8B, LRRC8C, LRRC8D, LRRC9, LRRCC1,
LRRD1, LRRFIP1, LRRFIP2, LRRIQ1, LRRIQ3, LRRK1, LRRK2, LRRN1, LRRN2, LRRN3, LRRN4, LRRN4CL, LRRTM2, LRSAM1, LRTM1, LRWD1, LSAMP, LSG1, LSM1, LSM10, LSM11, LSM12, LSM14B, LSM2, LSM3,
LSM4, LSM5, LSM6, LSM7, LSMEM1, LSP1, LSR, LSS, LST1, LTA, LTA4H, LTAP1, LTB, LTB4R, LTB4R2, LTBP1, LTBP2, LTBP3, LTBP4, LTBR, LTC4S, LTF, LTK, LTN1, LTO1,
LTV1, LUC7L, LUC7L2, LUC7L3, LUM, LURAP1, LURAP1L, LUZP1, LUZP2, LXN, LY6E, LY6G5B, LY6G6D, LY6S-AS1, LY75-CD302, LY86, LY9, LY96, LYAR, LYG1, LYL1, LYLDT1, LYNX1, LYPD2, LYPD3,
LYPD5, LYPD6B, LYPLA1, LYPLA2, LYPLAL1, LYRM1, LYRM4, LYRM7, LYRM9, LYSET, LYSMD1, LYSMD2, LYSMD3, LYSMD4, LYST, LYVE1, LYZ, LZIC, LZTFL1, LZTR1, LZTS1, LZTS2, LZTS3, M1AP, M6PR,
MAB21L1, MAB21L2, MAB21L3, MACC1, MACF1, MACIR, MACO1, MACROD1, MACROD2, MACROH2A1, MACROH2A2, MAD1L1, MAD2L1, MAD2L1BP, MAD2L2, MADCAM1, MADD, MAEA, MAEL, MAF, MAF1, MAFB, MAFF, MAFG, MAFK,
MAG, MAGEA11, MAGEA4, MAGEB17, MAGEB4, MAGEC1, MAGEC3, MAGED1, MAGED2, MAGED4B, MAGEE1, MAGEF1, MAGEH1, MAGI1, MAGI2, MAGI3, MAGOH, MAGOHB, MAGT1, MAIP1, MAJIN, MAK, MAK16, MAL, MALL,
MALRD1, MALSU1, MALT1, MAMDC2, MAMDC4, MAML1, MAML2, MAML3, MAMLD1, MAMSTR, MAN1A1, MAN1A2, MAN1B1, MAN1C1, MAN2A1, MAN2A2, MAN2B1, MAN2B2, MAN2C1, MANBA, MANBAL, MANEA, MANEAL, MANF, MANSC1,
MAOA, MAOB, MAP1A, MAP1B, MAP1LC3A, MAP1LC3B, MAP1LC3B2, MAP1LC3C, MAP1S, MAP2, MAP2K1, MAP2K2, MAP2K3, MAP2K4, MAP2K5, MAP2K6, MAP2K7, MAP3K1, MAP3K10, MAP3K11, MAP3K12, MAP3K13, MAP3K15, MAP3K19, MAP3K2,
MAP3K20, MAP3K21, MAP3K3, MAP3K4, MAP3K5, MAP3K6, MAP3K7, MAP3K7CL, MAP3K8, MAP3K9, MAP4, MAP4K1, MAP4K2, MAP4K3, MAP4K4, MAP4K5, MAP6, MAP6D1, MAP7, MAP7D1, MAP7D2, MAP7D3, MAP9, MAPDA, MAPK1,
MAPK10, MAPK11, MAPK12, MAPK13, MAPK14, MAPK1IP1L, MAPK3, MAPK4, MAPK6, MAPK7, MAPK8, MAPK8IP1, MAPK8IP2, MAPK8IP3, MAPK9, MAPKAP1, MAPKAPK2, MAPKAPK3, MAPKAPK5, MAPKBP1, MAPRE1, MAPRE2, MAPRE3, MARCHF1, MARCHF10,
MARCHF2, MARCHF3, MARCHF5, MARCHF6, MARCHF7, MARCHF8, MARCHF9, MARCKS, MARCKSL1, MARCO, MARF1, MARK1, MARK2, MARK3, MARK4, MARS1, MARS2, MAS1, MASP2, MAST2, MAST3, MAST4, MASTL, MAT1A, MAT2A,
MAT2B, MATCAP1, MATCAP2, MATK, MATN2, MATR3, MAU2, MAVS, MAX, MAZ, MB21D2, MBD1, MBD2, MBD3, MBD3L1, MBD4, MBD5, MBD6, MBIP, MBL2, MBLAC2, MBNL1, MBNL2, MBNL3, MBOAT1,
MBOAT2, MBOAT4, MBOAT7, MBP, MBTD1, MBTPS1, MBTPS2, MC4R, MC5R, MCAM, MCAT, MCC, MCCC1, MCCC2, MCEE, MCEMP1, MCF2, MCF2L, MCF2L2, MCFD2, MCHR1, MCIDAS, MCL1, MCM10, MCM2,
MCM3, MCM3AP, MCM4, MCM5, MCM6, MCM7, MCM8, MCM9, MCMBP, MCOLN1, MCOLN2, MCOLN3, MCPH1, MCRIP1, MCRIP2, MCRS1, MCTP1, MCTP2, MCTS1, MCU, MCUB, MCUR1, MDC1, MDFI, MDFIC,
MDGA1, MDH1, MDH2, MDK, MDM2, MDM4, MDN1, MDP1, ME1, ME2, ME3, MEA1, MEAF6, MEAK7, MECP2, MECR, MED1, MED10, MED11, MED12, MED13, MED13L, MED14, MED15, MED16,
MED17, MED18, MED19, MED20, MED21, MED22, MED23, MED24, MED25, MED26, MED27, MED28, MED29, MED30, MED31, MED4, MED6, MED7, MED8, MED9, MEF2A, MEF2B, MEF2C, MEF2D, MEFV,
MEGF11, MEGF6, MEGF8, MEGF9, MEI1, MEIG1, MEIOC, MEIS1, MEIS2, MEIS3, MELK, MELTF, MEN1, MEOX1, MEP1A, MEPCE, MEPE, MERTK, MESD, MEST, MET, METAP1, METAP1D, METAP2, METRN,
METRNL, METTL1, METTL13, METTL14, METTL15, METTL16, METTL17, METTL18, METTL21A, METTL21C, METTL22, METTL23, METTL24, METTL25, METTL25B, METTL26, METTL27, METTL2A, METTL2B, METTL3, METTL4, METTL5, METTL6, METTL8, METTL9,
MEX3C, MEX3D, MFAP1, MFAP2, MFAP3, MFAP3L, MFAP4, MFAP5, MFF, MFGE8, MFHAS1, MFN1, MFN2, MFNG, MFRP, MFSD1, MFSD11, MFSD12, MFSD2A, MFSD2B, MFSD6, MFSD6L, MFSD8, MGA, MGAT1,
MGAT2, MGAT3, MGAT4A, MGAT4B, MGAT4C, MGAT5, MGLL, MGME1, MGMT, MGP, MGRN1, MGST1, MGST2, MGST3, MIA2, MIA3, MIB1, MIB2, MICAL1, MICAL2, MICALL1, MICALL2, MICB, MICOS10, MICOS13,
MICU1, MICU2, MICU3, MID1IP1, MID2, MIDEAS, MIDN, MIEF1, MIEF2, MIEN1, MIER1, MIER2, MIER3, MIF, MIF4GD, MIGA1, MIGA2, MIIP, MIMS1, MIMS2, MINAR1, MINAR2, MINDY1, MINDY2, MINDY3,
MINK1, MINPP1, MIOS, MIPEP, MIPOL1, MIR3667HG, MIR646HG, MIR9-1HG, MIS12, MIS18A, MIS18BP1, MISO1, MITD1, MITF, MIX23, MKI67, MKKS, MKLN1, MKNK1, MKNK2, MKRN1, MKRN2, MKRN3, MKS1, MLANA,
MLC1, MLEC, MLF1, MLF2, MLH1, MLH3, MLKL, MLL4, MLLT1, MLLT10, MLLT11, MLLT3, MLLT6, MLST8, MLX, MLXIP, MLYCD, MMAA, MMAB, MMACHC, MMADHC, MMD, MME, MMEL1, MMGT1,
MMP1, MMP10, MMP11, MMP14, MMP15, MMP17, MMP19, MMP2, MMP23B, MMP24, MMP25, MMP28, MMP3, MMP8, MMP9, MMRN1, MMRN2, MMS19, MMS22L, MMUT, MN1, MNAT1, MND1, MNDA, MNMIP1,
MNS1, MNT, MOAP1, MOB1A, MOB1B, MOB2, MOB3A, MOB3B, MOB3C, MOB4, MOCOS, MOCS1, MOCS2, MOCS3, MOGAT2, MOGAT3, MOGS, MOK, MON1A, MON1B, MON2, MORC2, MORC3, MORC4, MORF4L1,
MORF4L2, MORN1, MORN2, MORN3, MORN4, MORN5, MOS, MOSPD1, MOSPD2, MOSPD3, MOV10, MOV10L1, MOXD1, MPC1, MPC2, MPDU1, MPDZ, MPEG1, MPG, MPHOSPH10, MPHOSPH6, MPHOSPH8, MPHOSPH9, MPI, MPL,
MPLKIP, MPND, MPO, MPP1, MPP3, MPP7, MPPE1, MPPED2, MPRIP, MPST, MPV17, MPV17L, MPZ, MPZL1, MPZL2, MPZL3, MR1, MRAP, MRAP2, MRAS, MRC1, MRC2, MRE11, MREG, MRFAP1,
MRFAP1L1, MRGBP, MRGPRD, MRGPRF, MRI1, MRM1, MRM2, MRM3, MRNIP, MRO, MROH1, MROH2A, MROH6, MROH8, MROH9, MRPL1, MRPL10, MRPL11, MRPL12, MRPL13, MRPL14, MRPL15, MRPL16, MRPL17, MRPL18,
MRPL19, MRPL2, MRPL20, MRPL21, MRPL22, MRPL23, MRPL24, MRPL27, MRPL28, MRPL3, MRPL32, MRPL33, MRPL34, MRPL35, MRPL36, MRPL37, MRPL38, MRPL39, MRPL4, MRPL40, MRPL41, MRPL42, MRPL43, MRPL44, MRPL45,
MRPL46, MRPL47, MRPL48, MRPL49, MRPL50, MRPL51, MRPL52, MRPL53, MRPL54, MRPL55, MRPL57, MRPL58, MRPL9, MRPS10, MRPS11, MRPS12, MRPS14, MRPS15, MRPS16, MRPS17, MRPS18A, MRPS18B, MRPS18C, MRPS2, MRPS21,
MRPS22, MRPS23, MRPS24, MRPS25, MRPS26, MRPS27, MRPS28, MRPS30, MRPS31, MRPS33, MRPS34, MRPS35, MRPS5, MRPS6, MRPS7, MRPS9, MRRF, MRS2, MRTFA, MRTFB, MRTO4, MS4A1, MS4A13, MS4A14, MS4A3,
MS4A4A, MS4A4E, MS4A6A, MS4A6E, MS4A7, MSANTD2, MSANTD3, MSANTD3-TMEFF1, MSANTD4, MSC, MSH2, MSH3, MSH5, MSH6, MSI1, MSI2, MSL1, MSL2, MSL3, MSMO1, MSMP, MSN, MSR1, MSRA, MSRB1,
MSRB2, MSRB3, MSS51, MST1, MST1R, MSTN, MSTO1, MSX1, MSX2, MT-ATP6, MT-ATP8, MT-CO1, MT-CO2, MT-CO3, MT-CYB, MT-ND1, MT-ND2, MT-ND3, MT-ND4, MT-ND4L, MT-ND5, MT-ND6, MT1E, MT1F, MT1G,
MT1H, MT1M, MT1X, MT2A, MTA1, MTA2, MTA3, MTAP, MTARC1, MTARC2, MTBP, MTCH1, MTCH2, MTCL1, MTCL2, MTCL3, MTCP1, MTDH, MTERF1, MTERF2, MTERF3, MTERF4, MTF1, MTF2, MTFMT,
MTFP1, MTFR1, MTFR1L, MTFR2, MTG1, MTG2, MTHFD1, MTHFD1L, MTHFD2, MTHFD2L, MTHFR, MTHFS, MTHFSD, MTIF2, MTIF3, MTM1, MTMR1, MTMR10, MTMR11, MTMR12, MTMR14, MTMR2, MTMR3, MTMR4, MTMR6,
MTMR7, MTMR8, MTMR9, MTNAP1, MTO1, MTOR, MTPAP, MTPN, MTR, MTRES1, MTREX, MTRF1, MTRF1L, MTRFR, MTRR, MTSS1, MTSS2, MTTP, MTURN, MTUS1, MTUS2, MTX1, MTX2, MTX3, MUC1,
MUC2, MUC20, MUC6, MUL1, MUM1, MUS81, MUSK, MUSTN1, MUTYH, MVB12A, MVB12B, MVD, MVK, MVP, MX1, MX2, MXD1, MXD3, MXD4, MXI1, MXRA5, MXRA7, MXRA8, MYADM, MYB,
MYBBP1A, MYBL1, MYBL2, MYBPC2, MYC, MYCBP, MYCBP2, MYCBPAP, MYCL, MYCT1, MYD88, MYDGF, MYEF2, MYEOV, MYF5, MYG1, MYH10, MYH11, MYH15, MYH2, MYH3, MYH6, MYH7, MYH8, MYH9,
MYL10, MYL12A, MYL12B, MYL2, MYL3, MYL5, MYL6, MYL6B, MYL9, MYLIP, MYLK, MYLK2, MYLK4, MYMK, MYNN, MYO10, MYO15B, MYO18A, MYO19, MYO1B, MYO1C, MYO1D, MYO1E, MYO1F, MYO1G,
MYO1H, MYO3B, MYO5A, MYO5B, MYO5C, MYO6, MYO7A, MYO7B, MYO9A, MYO9B, MYOCD, MYOD1, MYOF, MYOG, MYOM1, MYOM2, MYPOP, MYRIP, MYSM1, MYT1L, MZB1, MZF1, MZT1, MZT2A, MZT2B,
N4BP1, N4BP2, N4BP2L1, N4BP2L2, N4BP3, NAA10, NAA15, NAA16, NAA20, NAA25, NAA30, NAA35, NAA38, NAA40, NAA50, NAA60, NAA80, NAAA, NAALAD2, NAALADL1, NAALADL2, NAB1, NAB2, NABP1, NABP2,
NACA, NACAD, NACC1, NACC2, NADK, NADK2, NADSYN1, NAE1, NAF1, NAGA, NAGK, NAGLU, NAGPA, NAIF1, NAIP, NALCN, NAMPT, NAMPTP1, NANOG, NANOS1, NANOS2, NANOS3, NANP, NANS, NAP1L1,
NAP1L2, NAP1L3, NAP1L4, NAP1L5, NAPA, NAPB, NAPEPLD, NAPG, NAPRT, NAPSA, NARF, NARS1, NARS2, NASP, NAT1, NAT10, NAT14, NAT16, NAT2, NAT8, NAT9, NATD1, NAV1, NAV2, NAV3,
NAXD, NAXE, NBAS, NBEA, NBEAL1, NBEAL2, NBL1, NBN, NBPF11, NBPF12, NBPF14, NBPF15, NBPF20, NBPF3, NBPF4, NBPF6, NBR1, NCALD, NCAM1, NCAM2, NCAPD2, NCAPD3, NCAPG, NCAPG2, NCAPH,
NCAPH2, NCBP1, NCBP2, NCBP3, NCDN, NCEH1, NCF1, NCF2, NCF4, NCK1, NCK2, NCKAP1, NCKAP1L, NCKAP5, NCKAP5L, NCKIPSD, NCLN, NCOA1, NCOA2, NCOA3, NCOA4, NCOA5, NCOA6, NCOA7, NCOR1,
NCOR2, NCR1, NCR3LG1, NCS1, NCSTN, NDC1, NDC80, NDE1, NDEL1, NDFIP1, NDFIP2, NDN, NDOR1, NDP, NDRG1, NDRG2, NDRG3, NDRG4, NDST1, NDST2, NDST3, NDUFA1, NDUFA10, NDUFA11, NDUFA12,
NDUFA13, NDUFA2, NDUFA3, NDUFA5, NDUFA6, NDUFA7, NDUFA8, NDUFA9, NDUFAB1, NDUFAF1, NDUFAF2, NDUFAF3, NDUFAF4, NDUFAF5, NDUFAF6, NDUFAF7, NDUFAF8, NDUFB1, NDUFB10, NDUFB11, NDUFB2, NDUFB3, NDUFB4, NDUFB5, NDUFB6,
NDUFB7, NDUFB8, NDUFB9, NDUFC2, NDUFS1, NDUFS2, NDUFS3, NDUFS4, NDUFS5, NDUFS6, NDUFS7, NDUFS8, NDUFV1, NDUFV2, NDUFV3, NEB, NEBL, NECAB1, NECAB2, NECAB3, NECAP1, NECAP2, NECTIN1, NECTIN2, NECTIN3,
NEDD1, NEDD4, NEDD4L, NEDD8, NEDD9, NEFH, NEIL1, NEIL2, NEK1, NEK10, NEK11, NEK2, NEK3, NEK4, NEK6, NEK7, NEK8, NEK9, NELFA, NELFB, NELFCD, NELFE, NELL2, NEMF, NEMP1,
NEMP2, NENF, NEO1, NES, NET1, NETO1, NETO2, NEU1, NEU3, NEURL1B, NEURL2, NEURL4, NEUROD1, NEUROD4, NEUROG2, NEUROG3, NEXN, NF1, NF2, NFAM1, NFASC, NFAT5, NFATC1, NFATC2, NFATC2IP,
NFATC3, NFATC4, NFE2, NFE2L1, NFE2L2, NFE2L3, NFIA, NFIB, NFIC, NFIL3, NFIX, NFKB1, NFKB2, NFKBIA, NFKBIB, NFKBID, NFKBIE, NFKBIL1, NFKBIZ, NFRKB, NFS1, NFU1, NFX1, NFXL1, NFYA,
NFYB, NFYC, NGB, NGDN, NGEF, NGF, NGFR, NGLY1, NGRN, NHEJ1, NHERF1, NHERF2, NHLH1, NHLRC2, NHLRC3, NHP2, NHS, NHSL1, NHSL2, NHSL3, NIBAN1, NIBAN2, NIBAN3, NICN1, NICOL1,
NID1, NID2, NIF3L1, NIFK, NIM1K, NIN, NINJ1, NINJ2, NINL, NIP7, NIPA1, NIPA2, NIPAL2, NIPAL3, NIPAL4, NIPBL, NIPSNAP1, NIPSNAP2, NIPSNAP3A, NIPSNAP3B, NISCH, NIT1, NIT2, NKAP, NKAPD1,
NKAPL, NKD1, NKD2, NKG7, NKIRAS1, NKIRAS2, NKPD1, NKRF, NKTR, NKX2-3, NKX2-5, NKX2-8, NKX3-1, NKX3-2, NKX6-3, NLE1, NLGN2, NLGN4X, NLGN4Y, NLK, NLN, NLRC4, NLRC5, NLRP1, NLRP10,
NLRP12, NLRP13, NLRP2, NLRP3, NLRP6, NLRP7, NLRX1, NMB, NMD3, NME1, NME3, NME4, NME6, NME7, NME8, NME9, NMI, NMNAT1, NMNAT2, NMNAT3, NMRAL1, NMRK1, NMT1, NMT2, NMUR1,
NNAT, NNMT, NNT, NOA1, NOAZFP, NOB1, NOBOX, NOC2L, NOC3L, NOC4L, NOCT, NOD1, NOD2, NODAL, NOL10, NOL11, NOL12, NOL3, NOL4, NOL4L, NOL6, NOL7, NOL8, NOL9, NOLC1,
NOM1, NOMO1, NOMO2, NOMO3, NONO, NOP10, NOP14, NOP16, NOP2, NOP53, NOP56, NOP58, NOP9, NOPCHAP1, NOS3, NOSIP, NOSTRIN, NOTCH1, NOTCH2, NOTCH2NLA, NOTCH3, NOTO, NOTUM, NOVA1, NOX1,
NOX4, NOXA1, NPAS2, NPAS3, NPAT, NPC1, NPC2, NPDC1, NPEPL1, NPEPPS, NPFF, NPFFR2, NPHP1, NPHP3, NPHP4, NPIPA1, NPIPA3, NPIPB3, NPIPB7, NPL, NPLOC4, NPM1, NPM2, NPM3, NPNT,
NPPC, NPR1, NPR2, NPR3, NPRL2, NPRL3, NPS, NPTN, NPTX1, NPTX2, NPTXR, NPVF, NPY1R, NPY2R, NPY5R, NQO1, NQO2, NR0B2, NR1D1, NR1D2, NR1H2, NR1H3, NR1H4, NR2C1, NR2C2,
NR2C2AP, NR2F1, NR2F2, NR2F6, NR3C1, NR3C2, NR4A1, NR4A2, NR4A3, NR5A1, NR5A2, NRARP, NRAS, NRBF2, NRBP1, NRBP2, NRCAM, NRDC, NRDE2, NREP, NRF1, NRG1, NRG2, NRG4, NRGN,
NRIP1, NRIP2, NRIP3, NRK, NRM, NRN1, NRN1L, NRP1, NRP2, NRROS, NRSN1, NRSN2, NRXN2, NRXN3, NSA2, NSD1, NSD2, NSD3, NSDHL, NSF, NSFL1C, NSG1, NSL1, NSMAF, NSMCE1,
NSMCE2, NSMCE3, NSMCE4A, NSMF, NSRP1, NSUN2, NSUN3, NSUN4, NSUN5, NSUN6, NT5C, NT5C1A, NT5C2, NT5C3A, NT5C3B, NT5DC1, NT5DC2, NT5DC3, NT5DC4, NT5E, NTAN1, NTAQ1, NTF3, NTHL1, NTMT1,
NTN4, NTNG2, NTPCR, NTRK1, NTRK2, NTRK3, NTS, NUAK2, NUB1, NUBP1, NUBP2, NUBPL, NUCB1, NUCB2, NUCKS1, NUCLEOLIN, NUDC, NUDCD1, NUDCD2, NUDCD3, NUDT1, NUDT10, NUDT12, NUDT13, NUDT14,
NUDT15, NUDT16, NUDT16L1, NUDT17, NUDT18, NUDT19, NUDT2, NUDT21, NUDT22, NUDT3, NUDT4, NUDT5, NUDT6, NUDT7, NUDT8, NUDT9, NUF2, NUFIP1, NUFIP2, NUGGC, NUMA1, NUMB, NUMBL, NUP107, NUP133,
NUP153, NUP155, NUP160, NUP188, NUP205, NUP210, NUP210L, NUP214, NUP35, NUP37, NUP42, NUP43, NUP50, NUP54, NUP58, NUP62, NUP85, NUP88, NUP93, NUP98, NUPR1, NUS1, NUSAP1, NUTF2, NUTM2A,
NUTM2D, NVL, NWD1, NXF1, NXF3, NXF5, NXN, NXNL1, NXNL2, NXPE2, NXPE3, NXPH1, NXT1, NXT2, NYAP1, NYAP2, NYNRIN, OAF, OARD1, OAS1, OAS2, OAS3, OASL, OAT, OAZ1,
OAZ2, OAZ3, OBI1, OBSCN, OBSCN-AS1, OBSL1, OCEL1, OCIAD1, OCIAD2, OCRL, OCSTAMP, ODC1, ODF2, ODF2L, ODR4, OFCC1, OFD1, OGA, OGDH, OGFOD1, OGFOD2, OGFOD3, OGFR, OGFRL1, OGG1,
OGN, OGT, OIP5, OIT3, OLA1, OLAH, OLFM1, OLFM2, OLFM3, OLFM4, OLFML1, OLFML2A, OLFML2B, OLFML3, OLIG3, OLR1, OMA1, OMD, OMG, OOSP1, OPA1, OPA3, OPCML, OPHN1, OPN3,
OPRL1, OPTN, OR10AD1, OR10Q1, OR10R2, OR10S1, OR13C3, OR13D1, OR1L4, OR1S1, OR1S2, OR2A7, OR2C3, OR2D3, OR2M4, OR2W3, OR2Z1, OR4B1, OR4C15, OR4C3, OR4K1, OR4N4, OR4Q3, OR51A7, OR51E1,
OR51J1, OR51M1, OR51T1, OR52B6, OR52H1, OR52I2, OR5A2, OR5AK2, OR5L1, OR5L2, OR5T2, OR5T3, OR5V1, OR6B1, OR6F1, OR6K3, OR6M1, OR6P1, OR8K1, OR8S1, OR8U3, ORAI1, ORAI2, ORAI3, ORC1,
ORC2, ORC3, ORC4, ORC5, ORC6, ORM1, ORM2, ORMDL1, ORMDL2, ORMDL3, OS9, OSBP, OSBP2, OSBPL10, OSBPL11, OSBPL1A, OSBPL2, OSBPL3, OSBPL5, OSBPL7, OSBPL8, OSBPL9, OSCAR, OSCP1, OSER1,
OSGEP, OSGEPL1, OSGIN1, OSGIN2, OSM, OSMR, OSTC, OSTF1, OSTM1, OSTN, OTOA, OTOF, OTOP1, OTOP2, OTP, OTUB1, OTUB2, OTUD1, OTUD3, OTUD4, OTUD5, OTUD6B, OTUD7B, OTULIN, OTULINL,
OVCH1, OVGP1, OXA1L, OXCT1, OXER1, OXLD1, OXNAD1, OXR1, OXSM, OXSR1, OXTR, P2RX1, P2RX2, P2RX4, P2RX5, P2RX6, P2RX7, P2RY1, P2RY10, P2RY11, P2RY12, P2RY13, P2RY14, P2RY2, P2RY4,
P2RY6, P2RY8, P3H1, P3H2, P3H4, P4HA1, P4HA2, P4HB, P4HTM, PA2G4, PAAF1, PABIR1, PABIR2, PABIR3, PABPC1, PABPC1L, PABPC3, PABPC4, PABPC5, PABPN1, PACC1, PACRGL, PACS1, PACS2, PACSIN1,
PACSIN2, PACSIN3, PADI2, PADI3, PADI4, PAF1, PAFAH1B1, PAFAH1B2, PAFAH1B3, PAFAH2, PAG1, PAGR1, PAH, PAICS, PAIP1, PAIP2, PAIP2B, PAK1, PAK1IP1, PAK2, PAK3, PAK4, PALB2, PALD1, PALLD,
PALM, PALM2AKAP2, PALM3, PALMD, PALS1, PALS2, PAM, PAM16, PAMR1, PAN2, PAN3, PANK1, PANK2, PANK3, PANK4, PANX1, PAOX, PAPLN, PAPOLA, PAPOLB, PAPOLG, PAPSS1, PAPSS2, PAQR3, PAQR4,
PAQR5, PAQR6, PAQR7, PAQR8, PARD3, PARD3B, PARD6A, PARD6B, PARD6G, PARG, PARK7, PARL, PARM1, PARN, PARP1, PARP10, PARP11, PARP12, PARP14, PARP15, PARP16, PARP2, PARP3, PARP4, PARP6,
PARP8, PARP9, PARPBP, PARS2, PARVA, PARVB, PARVG, PASD1, PASK, PATJ, PATL1, PATL2, PATZ1, PAWR, PAX4, PAX5, PAX8, PAXBP1, PAXIP1, PAXX, PBDC1, PBK, PBLD, PBRM1, PBX1,
PBX2, PBX3, PBX4, PBXIP1, PC, PCARE, PCBD1, PCBD2, PCBP1, PCBP2, PCBP3, PCBP4, PCCA, PCCB, PCDH1, PCDH10, PCDH12, PCDH17, PCDH18, PCDH20, PCDH7, PCDH9, PCDHAC2, PCDHB10, PCDHB11,
PCDHB12, PCDHB13, PCDHB14, PCDHB15, PCDHB16, PCDHB4, PCDHB5, PCDHB7, PCDHB8, PCDHGC4, PCED1A, PCED1B, PCF11, PCGF1, PCGF2, PCGF3, PCGF5, PCGF6, PCID2, PCIF1, PCK1, PCK2, PCLAF, PCM1, PCMT1,
PCMTD1, PCMTD2, PCNA, PCNP, PCNT, PCNX1, PCNX2, PCNX3, PCNX4, PCOLCE, PCOLCE2, PCP2, PCP4, PCSK1, PCSK2, PCSK4, PCSK5, PCSK6, PCSK7, PCTP, PCYOX1, PCYOX1L, PCYT1A, PCYT1B, PCYT2,
PDAP1, PDCD1, PDCD10, PDCD11, PDCD1LG2, PDCD2, PDCD2L, PDCD4, PDCD5, PDCD6, PDCD6IP, PDCD7, PDCL, PDCL3, PDE10A, PDE11A, PDE12, PDE1A, PDE1B, PDE1C, PDE2A, PDE3A, PDE3B, PDE4A, PDE4B,
PDE4C, PDE4D, PDE4DIP, PDE5A, PDE6B, PDE6D, PDE6G, PDE7A, PDE7B, PDE8A, PDE9A, PDGFA, PDGFB, PDGFC, PDGFD, PDGFRA, PDGFRB, PDHA1, PDHA2, PDHB, PDHX, PDIA3, PDIA4, PDIA5, PDIA6,
PDIK1L, PDK1, PDK2, PDK3, PDK4, PDLIM1, PDLIM2, PDLIM3, PDLIM4, PDLIM5, PDLIM7, PDP1, PDP2, PDPK1, PDPR, PDRG1, PDS5A, PDS5B, PDSS1, PDSS2, PDXDC1, PDXK, PDXP, PDZD11, PDZD2,
PDZD4, PDZD8, PDZD9, PDZK1, PDZRN3, PDZRN4, PEA15, PEAK1, PEAR1, PEBP1, PEBP4, PECR, PEDS1, PEF1, PEG10, PEG3, PELI1, PELI2, PELI3, PELO, PELP1, PEMT, PENK, PEPD, PER1
